# Chromosome 1q deletion

Organism: Homo sapiens
Source: Enrichr library Rare Diseases AutoRIF Gene Lists
Set type: genes associated with a disease
Resource: https://amp.pharm.mssm.edu/geneshot/

Genes (301):
A4GALT, ABL1, ACE, ACTN2, ADAM3A, ADAM5, AFP, AGT, AK1, AKT2, AKT3, ALK, ALPL, ANK2, ANP32E, ANXA10, APC, APCS, APOA2, APOBEC3B, ARHGEF10, ARID1A, ASH1L, ATF3, ATM,
ATRX, AURKA, B2M, BAX, BCL2, BCL3, BCL6, BCL9, BCR, BMF, BRAF, BRCA1, BRCA2, BTG1, BTLA, CA12, CA13, CAMK2N1, CASQ1, CBFA2T3, CCND1, CCND3, CCNE1, CD19, CD1C,
CD22, CD34, CD38, CD5, CDC73, CDH1, CDH11, CDH13, CDK4, CDK6, CDKN1A, CDKN2A, CDKN2B, CDKN2C, CENPF, CENPL, CEP170, CFHR3, CFI, CHD1L, CHI3L1, CHIA, CHL1, CHRM3, CLK2,
CNNM3, CNTN6, COX20, CRABP2, CRLF2, CRP, CSMD1, CSMD3, CTCF, CTNNB1, DCC, DEK, DHRS3, DIS3, DISP1, DSCAM, DTL, DUSP12, E2F3, EFNA1, EFNA3, EFNA4, EFS, EGF, EGFR,
EGLN1, EGR1, EP300, ERBB2, ERG, ETV6, F13A1, F13B, F5, FAF1, FCGR2B, FDPS, FES, FGF3, FGFR1, FGFR2, FGFR3, FGG, FH, FHIT, FIP1L1, FLG, FLI1, FMN2, FMO2,
FOXA2, FOXG1, FOXO3, FOXP2, GAA, GABBR2, GAN, GATA1, GATA6, GBA1, H1-4, HCCS, HCN3, HDGF, HFE, HLX, HNF1A, HNRNPU, HRAS, HTATIP2, IDH1, IGF1R, IGF2, IKZF1, IL10,
IL2RG, INA, INPP4B, INS, IRF6, JUND, KDR, KIAA1549, KIF14, KIF26B, KIT, KLK15, KMT2A, KMT2C, KRAS, L1CAM, L3MBTL2, LDHC, LMNA, LTB, MAK, MAL2, MBP, MCC, MDFIC,
MDM2, MDM4, MEMO1, MEN1, MGAT3, MGMT, MKI67, MLLT11, MNDA, MOK, MTX1, MUC1, MYBL2, MYC, MYCN, MYEOV, NBL1, NEK2, NES, NF1, NF2, NGFR, NIPBL, NLRP3, NME1,
NODAL, NRAS, NSD3, NTRK1, NTRK3, OTC, P2RY8, PAPSS2, PAX3, PAX5, PAX7, PBX1, PCNA, PDE9A, PDGFRA, PDGFRB, PDLIM3, PDZRN4, PGLS, PHF12, PI15, PIK3CA, PKLR, PLAUR, PMP22,
POLDIP3, POR, PPP2R2A, PRKAB2, PRRX1, PTEN, PTER, PTPN1, PTPRD, PTPRK, PTS, RAB25, RAD54L, RALYL, RARS1, RB1, RCHY1, REL, REN, RET, RGS7, RPL3, RUNX1, RUNX3, RXRG,
SAMD12, SBNO2, SCAMP3, SCN1A, SDCCAG8, SDHB, SDHC, SDHD, SERP2, SETDB1, SETDB2, SEZ6L, SHH, SIX3, SLC19A2, SLC25A17, SLC2A1, SMAD4, SMARCB1, SMURF1, SMYD2, SMYD3, SNAI1, SORBS2, SOX6,
SPMIP3, SPTA1, SRGAP2, STARD13, STK11, STS, TBL1XR1, TCF12, TCF3, TCF7, TEC, TERT, TESC, TFF1, TGFB1, TMPRSS3, TP53, TP63, TP73, TPM3, TSHR, TTLL1, TUSC3, WFDC1, WT1,
ZBTB18
